Organism: Homo sapiens
Source: DSigDB
Evidence: PubChem bioassay activity

Targets (3):
- EHMT2 (euchromatic histone lysine methyltransferase 2): Potency 11.2202 uM; Potency 15.8489 uM
- MPHOSPH8 (M-phase phosphoprotein 8): Potency 39.8107 uM
- TDP1 (tyrosyl-DNA phosphodiesterase 1): Potency 2.9093 uM; Potency 7.3078 uM

Compound: SIB-1757
